strychnine
Homo sapiens, DrugCentral

Targets (10):
- CHRM1 (cholinergic receptor muscarinic 1): allosteric modulator; pKd 5; gpcr
- CHRM2 (cholinergic receptor muscarinic 2): allosteric modulator; pKd 5; gpcr
- CHRM3 (cholinergic receptor muscarinic 3): allosteric modulator; pKd 5.7; gpcr
- CHRM4 (cholinergic receptor muscarinic 4): allosteric modulator; pKd 5; gpcr
- GLRA1 (glycine receptor alpha 1): pIC50 4.7; ion channel
- SCN1A (sodium voltage-gated channel alpha subunit 1): pIC50 4.68; ion channel
- SCN2A (sodium voltage-gated channel alpha subunit 2): pIC50 4.68; ion channel
- SCN3A (sodium voltage-gated channel alpha subunit 3): pIC50 4.68; ion channel
- TAS2R10 (taste 2 receptor member 10): pEC50 5.3; gpcr
- TAS2R46 (taste 2 receptor member 46): agonist; pEC50 6.367; gpcr
